Organism: Homo sapiens
Source: Harmonizome dataset DGIdb Drug Targets 2026
Set type: drug
Association: protein-drug associations by data aggregation and curation
Measurement: association by data aggregation

Genes (9):
ADRA2B, ADRA2A, ADRA2C, PPARD, MTOR, ATAD5, GMNN, NFE2L2, AR

Set: IDAZOXAN
An imidazoline that has formula C11H12N2O2. (Chemical Entities of Biological Interest Ontology, CHEBI_5862)
Link: https://dgidb.org/results?searchType=drug&searchTerms=IDAZOXAN
